# GO0002686 negative regulation of leukocyte migration

Organism: Homo sapiens
Source: miEAA, miRWalk GO mature

microRNAs (13):
- hsa-miR-26b-5p
- hsa-miR-122-5p
- hsa-miR-16-5p
- hsa-miR-1-3p
- hsa-miR-423-5p
- hsa-miR-124-3p
- hsa-miR-31-5p
- hsa-miR-196a-5p
- hsa-miR-335-5p
- hsa-miR-128-3p
- hsa-miR-148b-3p
- hsa-miR-98-5p
- hsa-miR-484
